Organism: Homo sapiens
Source: ChEA3 tissue library, fibroblast
Content: genes co-expressed with the factor in samples of this tissue

Co-expressed genes (300):
BNIPL, EPHA10, SCN3B, KCNH6, CYP17A1, HOATZ, C1orf210, CCL22, SLC9B1, ZBTB8B, PRMT8, NR5A2, SULT2A1, GPR132, RP11-52B19.10, C6orf141, KIR3DX1, FUT1, LDHBP1, NPHS1, CYP8B1, IL10, ATP1A4, OR7E43P, PIAS1,
RP5-1068B5.1, OR7E39P, DAPL1, LRG1, CYP4F8, RPS24P8, PFKFB1, SKP1P1, FLJ42102, RP11-244F12.1, CFAP418, AC063976.7, RNF212, MTCO3P21, TLCD3B, NCCRP1, CHEK1, RP1-283E3.4, STKLD1, GSTM1, CTRC, C5AR1, CDKL5, RPL31P2, RP3-393P12.1,
CMB9-22P13.1, MILR1, RP11-346D6.4, ZNF154, IKZF3, RP11-791G16.2, WNT9B, GPR12, B3GNT6, SLC13A5, RP11-58E21.1, RP13-383K5.4, AIRE, MAB21L3, AP006285.1, AP006285.2, GP2, PIGR, RP11-486A14.1, PCDHB11, ZNF747, QTRT1, CAPNS2, PDCD6IPP2, EXPH5,
ITGAL, SEC14L4, CR1, CCDC88B, CFAP299, FCAR, G6PC2, AC156455.2, CFAP97D1, ZIK1P1, ATF7IP2, SFMBT1, SMIM31, CHST12, RP11-497H16.7, ZIM3, LY9, DNAH3, RP11-805L22.2, AL353898.1, LRRC37A5P, RPL12P10, RP11-455G16.1, RPL12P17, MED31,
GTF2IP11, FN3K, CATSPERG, MGC2752, ETFA, CYP1A2, TBC1D27P, CXorf38, HECW1, LILRB1, RNF125, CYP3A43, SIGLEC8, SLC47A1, KCTD9P4, TMC8, RP11-758N13.3, NLRP12, TRIM73, SEC14L6, RP11-234N17.1, RSPH3, STAP2, CTCFL, CEACAM22P,
FNBP1P1, UPK1B, KCTD9P2, DRC8, FLT3LG, IQCN, MPIG6B, TMPRSS4, BCAS1, ZNF665, ITK, GRIN3B, FCRL2, SLC60A1, SNX29P2, FAM27D1, PDCD7, RP11-531F16.3, GNG7, TTBK2, FAM227A, ZNF548, MTND4P30, DHODH, SLC19A4P,
SLC36A2, SLC27A5, CLDN22, RP11-231P20.2, CCDC162P, RP11-169L17.3, SDR42E1, ZNF169, RP11-362F19.2, RP4-701O16.5, TRPM3, FRG2, AGMAT, TMEM40, RP11-1016B18.1, CDH7, SLC36A3, PRDM7, RP11-941H19.2, ZNF764, MAP1LC3C, UNC13C, ANKRD30BP2, SEC14L3, TSLIG3C,
ASPA, SOX7, POLM, DYDC1, VWA5B1, CC2D1A, NUDT17, SPATA6L, ZNF594, FBXL18, CSMD3, LRRC46, CTD-2651B20.5, AC016712.1, ZNF383, ZNF793, AC129778.2, IFT22, YWHAQP5, GRAMD2A, EXOC3L2, RPS6KL1, ISLR2, PLA2G4D, SPMIP8,
SLAMF6, VAV1, STAC2, ZNF180, CYP4F11, FFAR4, SNRPFP1, ZNF713, NLRP11, PSPN, TLR5, SLC52A1, TMEM213, TRIM58, PCDHA9, RP11-339B9.1, SPACA6, MLXIPL, ELMOD1, SLC7A13, SPDYE9, CACNG8, SKAP2, C2orf81, ING1,
SLC15A1, METTL2B, ZNF791, ECT2L, CES4A, RP11-270M14.1, SPDYE11, SLC13A4, IYD, AL354828.2, SGSM1, FBXO16, ZNF366, FBXO24, STMND1, SIM2, ANKRD45, RP11-234A1.1, SPC25, TSLIG2, ZNRF1, NEIL1, BBIP1, ZNF321P, RP11-74M13.4,
RPL34P31, ZNF785, FAM9C, ZNF844, GRM6, PINLYP, VSTM2A, AC005176.2, CD84, RP11-568K15.1, CDHR4, SPDYE10, TCF23, TTYH1, FBXO43, ZNF90, NDUFS6, SDS, TNFRSF9, FRMPD1, RPL10P5, SENP7, PCSK2, TAS2R4, SCARF1,
TTLL2, ZNF766, EFHB, HAMP, ART3, ELF3, PDHX, UGT1A1, ZNF567, GYG2P1, NCMAP, LPO, RASL10B, FBXW10, ARID4A, TPSB2, FBXW12, CRIPTO3, TRPM8, PKD1L2, NELFA, GARIN2, CEACAM8, CFAP221, IHO1

Transcription factor: TBX6 (T-box transcription factor 6)
